Organism: Mus musculus
Source: Mouse Genome Informatics, Mammalian Phenotype annotations of single-gene genotypes

Genes whose perturbation gives this phenotype (1):
- Col3a1 (collagen, type III, alpha 1): Col3a1<tm1Jae>/Col3a1<tm1Jae> PMID:9050868

Phenotype: abnormal subendocardium layer morphology
any structural anomaly of the layer of loose fibrous tissue located between the endocardium and myocardium which contains the nerves and the impulse-conducting system (Purkinje fibers) of the heart
Identifier: MP:0010546
Synonyms: abnormal subendocardial layer morphology
Parent terms: is a abnormal heart layer morphology
